Gene set: PMC4388387-pone.0122333.s001.xls-HCC38 WTG Up 24h-Unnamed 1
Species: Homo sapiens
Database: Enrichr library Rummagene signatures
Study: PMC4388387
Set type: gene sets mined from supplementary tables of open-access papers
Resource: https://rummagene.com/

Labelled up (341):
ESCO2, HOXA2, SOSTDC1, INCENP, RGCC, H1-3, GREM1, ZNF750, H2AC21, FOSL1, ZNF347, DLX2, GINS4, CENPM, LOXL3, PSTPIP2, AURKB, UBE2C, HHIP, MAFB, H4C2, CPAP, MXD3, ZNF160, CDCA8,
KIF18B, E2F2, TRAIP, RAD51, H2BC11, ARHGAP11A, NDC80, BMP7, SH3TC2, IGFL2, WIF1, ADAMTS18, MRTO4, H4C1, IGFL3, GJB6, SCML2, ANP32E, TICRR, IL17RB, MAN1A1, S100A3, NCAPG, E2F8, CENPW,
PLCB1, OSGEP, SHCBP1, HIRIP3, IRS1, PLAT, PARM1, TRIP13, NCAPH, KIF4B, HEY2, NPW, H4C6, FZD7, KIF22, HAUS3, HMMR, H4C13, H3C13, IL11, H4C4, POLQ, RNF43, ATAD5, TBC1D31,
E2F1, GGH, EFNB2, CHTF18, SGO1, EXO1, CENPK, H2AC12, KIF18A, TACC3, MTBP, EME1, SCNN1G, CEP152, RNF182, ITGB3BP, SNCAIP, NEIL3, RFC3, PTTG3P, H4C12, GRHL3, H4C5, FAM111A, STRA6,
KLHL4, KIF14, RIBC2, MSX2, CENPA, ATAD3C, FANCD2, SPAG5, SMAD9, FREM2, RUNX3, CENPI, NCAPG2, PKMYT1, CAMK1D, PCLAF, RRM2, NUSAP1, CDC25C, KLK7, GINS2, DSCC1, RTN4IP1, ZWINT, MMP20,
SLC16A14, H3C15, HR, SERPINE1, CHEK2, ACTBL2, RNASEH2A, SGO2, SPC25, FBXO5, PTTG2, WDR62, PCP4, TTK, CEP85, MFSD2A, TMEM64, SPDL1, RAD51AP1, SACK1D, XRCC2, ANLN, H2BC26, MAD2L1, ATAD3B,
OVOL1, DLX3, KIF24, PSMC3IP, PBK, GRPR, DDIT4L, MNS1, GPR19, GINS1, SKIDA1, PARPBP, H2AC8, H4C16, ID3, ZNF704, BORA, TYMS, FST, SCARA3, KIF20A, MCM10, POLA2, H2AC4, KIF15,
PMAIP1, FANCI, LEF1, BDNF, SLF1, KIF4A, HOXA9, RGS4, CCNB3, PDZD4, SLC25A19, AUNIP, SH3GL3, NOG, THOP1, CYP24A1, ISLR2, GADD45G, BOP1, XKR5, FGFBP1, CIP2A, NEMP1, DIAPH3, H1-1,
KIFC1, CDC25A, RAD54L, SPC24, PAX6, DNAJC9, XRCC3, CDK5R1, SALL4, IQGAP3, CKAP2L, BMP4, ARL4C, BLM, KIF2C, H4C14, MND1, ESPL1, COX17, FANCG, LBH, RAP2B, STIL, CDC6, E2F7,
STRIP2, H3C14, ZNRF3, CDCA4, GLIS3, ANKRD1, CCNF, PIMREG, NEK2, VRK1, CLDN11, H4C9, DUSP10, MSI1, DLX5, CENPH, POLR1E, PPP2R2C, NUF2, CDK1, FOXM1, LYAR, FANCA, KIF11, ERFE,
PTGER2, CDKN2C, DEPDC1, PRC1, ORC6, POLE3, H4C11, SMAD6, IRX1, SLCO4A1, BIRC5, SKA1, BOC, CLEC3A, SNRPD1, DEPDC1B, HJURP, TIMELESS, TROAP, H4C8, H4C3, CDCA5, AXIN2, OIP5, NRGN,
SH3RF2, GINS3, MELK, CDCA3, SLC25A35, PGBD5, IGFL4, ALDOC, ATP8A2, KNTC1, H1-5, CCNB1, PRRX1, MAMDC2, ARHGEF26, CATSPERZ, NCAPD3, HASPIN, ID2, ZNF703, UBE2T, SYTL5, LMNB1, KIT, HAUS8,
PTGIS, UQCC3, GTSE1, MEDAG, COQ3, ETV4, ATAD3A, KNSTRN, HMGB2, PTTG1, NOTUM, PLK4, MICB, PLEKHO1, RASL11B, ZNF665, AKAP12, H2BC13, DBF4, LIN9, DNA2, H2AX, CEP128, NR2F1, RPS10,
RCCD1, SKA3, MICA, H4C15, MTFR2, ERCC6L, NKD1, EIF5A2, KLK10, CCDC190, APIP, PLK1, CH25H, BRCA1, KIF20B, SAMD11
